abnormal circulating renin level
Mus musculus (genes given as human orthologs), Harmonizome dataset MPO Gene-Phenotype Associations

aberrant blood level of the enzyme which is secreted by the kidney and cleaves a bond in angiotensionogen to generate angiotensin I (Mammalian Phenotype Ontology, MP_0003349)

Link: http://www.informatics.jax.org/searches/Phat.cgi?id=MP:0003349
Set type: phenotype
Association: gene-phenotype associations from phenotyping studies of knockout mice
Measurement: association by various assays depending on phenotype

Genes (24):
AGT, VAV2, WNK4, TGFB1, NCF1, AGTR1, NOS3, REN, SLC12A1, VAV3, GJA5, VDR, CYP11B2, MYH11, SLC4A5, ELN, NR3C2, SUCNR1, SLC4A4, NPR1, VAMP8, ACE, LOC102723475, CYP11B1
